SG_1 iModulon
Synechococcus elongatus PCC 7942, iModulonDB, dataset elprecise300

Category: single_gene
Method: independent component analysis of an RNA expression compendium
Expression variance explained: 0.14%

Member genes:
- Synpcc7942_0601
- Synpcc7942_0726
- Synpcc7942_0845
- Synpcc7942_1041
- Synpcc7942_2065
- Synpcc7942_2233
